Organism: Xenopus tropicalis
Source: Alliance of Genome Resources disease annotations
Evidence codes: IEA electronic annotation

Associated genes (1):
- plec (plectin): implicated via orthology, IEA based on PLEC (Hsa), Plec (Mmu)

Disease: epidermolysis bullosa simplex with muscular dystrophy
An syndrome characterized by early childhood onset of progressive muscular dystrophy and blistering skin changes and that has material basis in homozygous or compound heterozygous mutation in the PLEC gene on chromosome 8q24.
Identifier: DOID:0090017
Synonyms: EBS5B; EBSMD; epidermolysis bullosa simplex 5B with muscular dystrophy; epidermolysis bullosa simplex and limb-girdle muscular dystrophy; limb-girdle muscular dystrophy with epidermolysis bullosa simplex; MD-EBS
Parent terms: is a autosomal recessive disease; is a limb-girdle muscular dystrophy; is a syndrome; is a epidermolysis bullosa simplex
